# RNFT1

Organism: Homo sapiens
Source: miEAA, NPInter mature

microRNAs (19):
hsa-miR-367-3p, hsa-miR-485-3p, hsa-miR-215-5p, hsa-miR-33b-3p, hsa-miR-221-3p, hsa-miR-217-5p, hsa-miR-21-3p, hsa-miR-186-3p, hsa-miR-5590-3p, hsa-miR-590-3p, hsa-miR-33a-3p, hsa-miR-16-1-3p, hsa-miR-381-3p, hsa-miR-539-3p, hsa-miR-142-3p, hsa-miR-296-3p, hsa-miR-192-3p, hsa-miR-195-3p, hsa-miR-300
